Organism: Mus musculus
Source: miEAA, GO Annotations indirect mature

microRNAs (5):
- mmu-miR-124-3p
- mmu-miR-129-5p
- mmu-miR-1931
- mmu-miR-223-3p
- mmu-miR-450b-5p

microRNA set: type III intermediate filament (GO:0045098)
